# ventral habenular nucleus

Organism: Danio rerio
Source: FishEnrichr library Phenotype GeneRIF
Set type: genes linked to the term through PubMed papers that mention both

Genes (10):
shha, anos1b, kiss2, kiss1, pax6a, anos1a, wls, kiss1ra, dbx1b, tcf7l2
